# ABC-type vitamin B12 transporter activity

Organism: Macaca mulatta
Source: Gene Ontology annotations
Aspect: molecular function
Evidence codes: IEA electronic annotation

Enables the transfer of a solute or solutes from one side of a membrane to the other according to the reaction: vitamin B12(out) + ATP + H2O = ADP + an vitamin B12(in) + H+ + phosphate. Vitamin B12 is alkylcob(III)alamin.

Genes annotated directly (2):
- ABCD4 (ATP binding cassette subfamily D member 4): enables, IEA
- LMBRD1 (LMBR1 domain containing 1): enables, IEA

Identifier: GO:0015420
Synonyms: ATP-dependent vitamin B12 transmembrane transporter activity; ATPase-coupled cobalamin transmembrane transporter activity; cobalamin ABC transporter; vitamin B12 ABC transporter activity
Parent terms: is a vitamin transmembrane transporter activity; is a ABC-type transporter activity
